Organism: Caenorhabditis elegans
Source: Alliance of Genome Resources curated wild-type expression

Genes expressed here (3):
- elt-6 (Transcription factor elt-6): (Nematoda Life Stage, in situ reporter) PMID:11532911
- egl-18 (Putative transcription factor egl-18): (Nematoda Life Stage, in situ reporter) PMID:11532911
- ten-1 (EGF-like domain-containing protein;Teneurin-1;Tox-GHH domain-containing protein): (Nematoda Life Stage, in situ reporter) PMID:15936327

Structure: ABplaapaaaa
Embryonic cell of pedigree ABplaapaaaa, precursor of hyp3 syncytium.
Identifier: WBbt:0006285
Parent terms: is a embryonic cell
